Tetralogy Of Fallot
Homo sapiens, Harmonizome dataset DisGeNET Gene-Disease Associations

OMIM mapping confirmed by DO. [LS]. (Human Disease Ontology, DOID_6419)

Link: https://www.disgenet.org/browser/0/1/0/C0039685
Set type: disease
Association: gene-disease associations curated from genetic association studies
Measurement: genetic association by data aggregation from genome-wide association and other genetic association studies

Genes (265):
AATF, ACE, ACKR3, ACSM3, ACTC1, ADRA1A, ADRA2B, AGT, ALDH1A2, ALDH2, ALX1, ALX3, APOE, ARHGAP31, ARID1B, ARVCF, ATXN2, BAZ1B, BEST1, BMP10, BRAF, BRCA1, BRCA2, BRIP1, BRS3,
CAD, CCDC22, CD48, CDON, CERS1, CHD1L, CHD4, CHD7, CHDH, CHMP5, CHRM3, CITED2, CLIP2, COL2A1, COMT, CORO7, CRELD1, CRIPTO, CRKL, CRP, CXCR4, CXCR6, CYBA, DACT1, DDX59,
DGCR8, DICER1, DISP1, DLL1, DLL4, DMD, DNAH5, DNAH8, DNMT1, DNMT3B, DNTT, DOCK1, DOCK6, DVL2, EDNRA, EGF, EHMT1, ELN, EOGT, EPHB4, ERCC4, F2, F5, FANCA, FANCB,
FANCC, FANCD2, FANCE, FANCF, FANCG, FANCI, FANCL, FANCM, FBN1, FBN2, FEZF2, FGF8, FGFR1, FIG4, FLT4, FN1, FOXC1, FOXC2, FOXF1, FOXH1, FSD1, FSD1L, GABRD, GAS1, GATA4,
GATA5, GATA6, GDF1, GJA1, GJA5, GLI2, GP1BB, GPC5, GPR42, GTF2I, GTF2IRD1, HAND1, HAND2, HAS2, HDAC8, HECTD4, HEY2, HIBCH, HIF1A, HIRA, HOXA1, INTU, INVS, IQGAP1, JAG1,
JARID2, JMJD1C, KCNAB2, KDR, LAMP3, LIMK1, LPA, LPAR2, LRPAP1, LSAMP, MAD2L2, MAP4, MAVS, MBD2, MBNL1, MBNL2, MEIS2, MKKS, MKS1, MMP2, MMP3, MMP9, MMRN1, MT-CO1, MT-CO2,
MT-CO3, MTHFR, MYL4, MYRF, NAA25, NID1, NIPBL, NKX2-5, NKX2-6, NODAL, NOTCH1, NOTCH2, NPPB, NR2F2, NRP1, NTF3, NTRK3, NXN, OPRD1, PAH, PALB2, PBX1, PBX3, PDGFA, PECAM1,
PFKL, PHC1, PIGL, PIGN, PITX2, PLN, POPDC1, PPARGC1A, PQBP1, PRDM16, PTCH1, PTH, PTPN11, PVR, RAB23, RAD51, RAD51C, RASA1, RBM10, RBM8A, RBPJ, REC8, REN, RERE, RET,
RFC2, RFWD3, RGS6, ROBO1, ROCK1, ROR2, RPH3A, RPL5, RREB1, RXRA, RYR2, SALL1, SALL4, SCO2, SEC24C, SEMA3E, SF3B4, SH2B3, SHH, SIX3, SKI, SKIC2, SKIC3, SLC35A2, SLC50A1,
SLN, SLX4, SMN1, SMN2, SNAI2, SPECC1L, SSTR4, STRA6, SUFU, SULT1E1, SUN2, TAB2, TADA2A, TBL2, TBX1, TBX20, TBX5, TCF21, TFAP2B, TFAP2C, TGFB1, TGIF1, TMEM94, TPM1, TSPYL2,
TTN, UBE2A, UBE2T, UFD1, VAC14, VANGL2, VEGFA, VIM, WASHC5, WNT11, WT1, WWP2, XRCC2, ZFPM2, ZIC2
